Set: Lisuride
Species: Homo sapiens
Database: Harmonizome dataset DrugBank Drug Targets
Link: http://www.drugbank.ca/drugs/DB00589
Set type: drug
Association: protein-drug associations by manual literature curation
Measurement: association by literature curation

Genes (15):
- ADRA2A (adrenoceptor alpha 2A)
- ADRA2B (adrenoceptor alpha 2B)
- ADRA2C (adrenoceptor alpha 2C)
- CYP2D6 (cytochrome P450 family 2 subfamily D member 6 (gene/pseudogene))
- DRD1 (dopamine receptor D1)
- DRD2 (dopamine receptor D2)
- DRD3 (dopamine receptor D3)
- DRD4 (dopamine receptor D4)
- DRD5 (dopamine receptor D5)
- HTR1A (5-hydroxytryptamine receptor 1A)
- HTR1B (5-hydroxytryptamine receptor 1B)
- HTR1D (5-hydroxytryptamine receptor 1D)
- HTR2A (5-hydroxytryptamine receptor 2A)
- HTR2B (5-hydroxytryptamine receptor 2B)
- HTR2C (5-hydroxytryptamine receptor 2C)
